# regulation of oxidative stress-induced neuron intrinsic apoptotic signaling pathway (GO:1903376)

Organism: Mus musculus
Source: miEAA, GO Annotations indirect mature

microRNAs (2):
- mmu-miR-34a-5p
- mmu-miR-7a-5p
